Organism: Homo sapiens
Source: miEAA, miRTarBase mature

microRNAs (20):
- hsa-miR-1252-5p
- hsa-miR-127-5p
- hsa-miR-192-5p
- hsa-miR-3928-5p
- hsa-miR-6509-5p
- hsa-miR-92b-3p
- hsa-miR-6502-5p
- hsa-miR-331-5p
- hsa-miR-6830-3p
- hsa-miR-6806-3p
- hsa-miR-92a-3p
- hsa-miR-496
- hsa-miR-32-5p
- hsa-miR-4795-3p
- hsa-miR-6507-5p
- hsa-miR-3160-5p
- hsa-miR-215-5p
- hsa-miR-126-5p
- hsa-miR-1301-5p
- hsa-miR-27b-5p

microRNA set: SNX10
